# GENETIC DISEASE

Organism: Homo sapiens
Source: Enrichr library Jensen DISEASES Experimental 2025
Set type: genes associated with a disease
Resource: http://diseases.jensenlab.org/

Genes (1115):
ABCA1, ABCA7, ABCB11, ABCB8, ABCC10, ABCC8, ABHD16A, ABHD2, ABI3, ACAD10, ACTG1, ACTRT3, ADAM15, ADAMTS9, ADAMTSL1, ADCY5, ADH1A, ADH1B, ADH1C, ADH6, ADH7, ADIPOQ, AEBP1, AFF1, AGER,
AGMO, AGPAT1, AGPAT4, AIF1, AKAP13, AKNA, ALDH1A2, ALDH2, ALDOA, ALG2, ALPK2, ANAPC10, ANGPTL3, ANGPTL4, ANK1, ANKDD1B, ANKH, ANKRD29, ANO4, AOC1, AP4B1, AP4M1, APOA1, APOA4, APOA5,
APOB, APOC1, APOC2, APOC3, APOC4, APOE, APOM, AQP2, AQP9, ARAP1, ARAP2, ARCN1, ARFGAP2, ARFRP1, ARHGAP21, ARHGAP35, ARHGAP45, ARHGEF18, ARHGEF19, ARID1A, ARID3A, ARL15, ARL2, ARMS2, ARNT,
ASIC3, ASPHD1, ASPM, ATF6B, ATG9B, ATP11A, ATP1B2, ATP5MG, ATP6V0A1, ATP6V1G2, ATPAF2, ATXN2, AZGP1, B3GLCT, BAG6, BAHCC1, BAHD1, BAIAP2L2, BANK1, BATF2, BAZ1B, BCAM, BCAR1, BCAT2, BCDIN3D,
BCL2, BCL2L15, BCL7B, BDNF, BLOC1S1, BLOC1S2, BMP7, BMP8A, BORCS8, BPTF, BRAP, BRSK2, BTBD10, BTBD16, BTNL2, BUD13, BUD23, C12orf43, C17orf58, C1GALT1C1L, C1orf115, C1orf53, C1QTNF4, C2, C20orf204,
C3, C4A, C4B, C4orf17, C4orf50, C4orf51, C4orf54, C6orf15, C6orf47, C9, C9orf57, C9orf78, C9orf85, CA11, CAGE1, CAMK2B, CAMKV, CAPS, CAPZA2, CASP6, CATSPER2, CATSPERD, CATSPERH, CBLC, CBX3,
CCDC117, CCDC121, CCDC15, CCDC18, CCDC32, CCDC62, CCDC9B, CCHCR1, CCND2, CCNE2, CCNL1, CCR9, CD151, CD300LG, CD320, CD34, CD46, CD63, CD68, CDC37, CDC42BPB, CDC42EP5, CDCA5, CDH6, CDK5,
CDKAL1, CDKN1C, CEBPA, CEBPG, CELF1, CEND1, CENPT, CEP68, CEP97, CERS2, CETN1, CETP, CFAP36, CFAP97D1, CFB, CFDP1, CFH, CFHR1, CFHR2, CFHR3, CFHR4, CFHR5, CFI, CHEK2, CHID1,
CHMP7, CHST14, CHUK, CKMT1A, CLCNKA, CLCNKB, CLIC1, CLPTM1, CLPTM1L, CLUL1, CMIP, CMSS1, CNN2, CNOT3, CNPY4, COASY, COBLL1, COL10A1, COL14A1, COL15A1, COL27A1, COL4A3, COL4A4, COL8A1, COLEC12,
COMP, COPG2, COPS6, CPLANE2, CPN1, CR1L, CRACR2B, CRHR1, CRIP3, CRLF1, CRTAC1, CRTC1, CSNK2B, CSRNP1, CTRB1, CTRB2, CTRL, CTSA, CTSK, CTXND2, CUX2, CWF19L1, CYB5B, CYP21A2, DAB2,
DAGLA, DBP, DCLK2, DCLRE1B, DCP1A, DCST1, DCST2, DDAH2, DDB2, DDR1, DDX39B, DDX52, DENND1B, DENR, DEPTOR, DGKB, DISP2, DLG5, DLK2, DMBT1, DMRTA1, DNAH17, DNAJC14, DNAJC30, DNAJC5G,
DNAJC6, DNMBP, DOC2A, DOCK7, DPEP2, DPEP3, DPH1, DPM3, DPP9, DR1, DRC3, DRG2, DSCC1, DSP, DTHD1, DUS2, DUS3L, DUSP3, DXO, E2F3, EDC4, EFNA1, EFNA3, EFNA4, EGFL8,
EHBP1L1, EHMT2, EIF2B4, EIF4A1, ELFN1, ELL3, EML2, ENOSF1, EPHA2, EPS8L2, ERICH2, ERLIN1, EXOC3L4, EYA1, EYA2, F13B, FAAP100, FADS1, FADS2, FADS3, FAIM2, FAM117A, FAM131C, FAM13A, FAM180B,
FAM89B, FANCI, FAT3, FAU, FBXO42, FBXO46, FDX2, FEM1A, FEN1, FGF21, FGF23, FILIP1L, FIMP1, FKBPL, FLAD1, FLOT1, FNBP1, FNBP1L, FNDC11, FNDC4, FRK, FSCN2, FSTL4, FTO, FUT1,
FUT2, FUT3, FUT5, FUT6, FXR2, FYB1, FZD9, G6PC2, GAD1, GADD45G, GALNT2, GAR1, GAS2L3, GATAD2A, GATD1, GCK, GCKR, GDA, GDF11, GGA3, GID4, GIN1, GIPR, GMEB2, GNGT2,
GOLGA7B, GORASP1, GPAM, GPANK1, GPAT4, GPN1, GPR108, GPR4, GPSM3, GPX4, GRB14, GRB2, GRIN3B, GRM4, GTF3C2, GUCD1, H1-1, H1-2, H1-4, H1-6, H2AC4, H2AC6, H2BC3, H2BC4, H2BC5,
H2BC6, H3C1, H4C1, H4C2, H4C3, H4C4, HACD2, HAPLN4, HBA1, HBA2, HBM, HBQ1, HBZ, HCAR1, HCAR2, HCAR3, HELZ2, HEPACAM, HEPN1, HERC2, HERPUD1, HEYL, HFE, HHIP, HIC1,
HIPK1, HIRIP3, HK1, HKDC1, HLA-B, HLA-C, HLA-DOB, HLA-DQA1, HLA-DQA2, HLA-DQB2, HLA-DRA, HLA-DRB1, HLA-DRB5, HLX, HMGA1, HMGA2, HNF1A, HNF1B, HNF4A, HNRNPM, HPCAL4, HSCB, HSD17B1, HSPA4, HSPB7,
HSPH1, HTRA1, HYPK, ICAM1, ICAM3, ICAM4, ICAM5, IDE, IER3, IFNAR1, IFNAR2, IFT172, IFT20, IFT46, IGF2, IGF2BP2, IL10RB, IL2RA, ILRUN, INAFM2, INHBA, INO80E, INS, INS-IGF2, INSR,
INTS10, INTS8, ITGA7, ITPKA, IVD, IZUMO1, JAKMIP1, JAZF1, JMJD1C, JPT1, KANK3, KANK4, KANSL1, KAT5, KAT7, KBTBD4, KCNH2, KCNJ11, KCNK7, KCNMA1, KCNQ1, KCNT2, KCTD13, KDM4C, KDSR,
KIAA1143, KIF11, KIF15, KLF14, KLHL25, KLHL26, KLHL8, KMT2A, KMT2E, KNL1, KNSTRN, KNTC1, KRTCAP2, KRTCAP3, L3MBTL3, LAIR1, LAIR2, LBHD2, LCAT, LDHD, LEKR1, LENEP, LENG1, LENG8, LEPR,
LEPROT, LHX9, LILRA4, LILRA6, LILRB3, LILRB5, LIME1, LIPC, LIPG, LKAAEAR1, LOXL2, LPA, LPL, LRIT3, LRRC31, LRRC34, LRRC75B, LRRIQ4, LST1, LTA, LTB, LTBP3, LTK, LUC7L, LY6G5B,
LY6G5C, LY6G6C, LY6G6D, LY6G6F, LZTFL1, MACF1, MAD1L1, MADD, MAGI2, MAJIN, MAMSTR, MAP3K1, MAP3K11, MAPKAPK5, MAPT, MARCHF2, MARCHF5, MAU2, MBLAC1, MBOAT7, MC4R, MCCD1, MCF2L, MCM7, MCUB,
MDC1, MECOM, MED22, MED30, MEF2B, MEPCE, MET, MFAP1, MFF, MGA, MICAL3, MICB, MIF4GD, MKRN2, MKRN2OS, MLLT10, MLX, MLXIPL, MMP9, MON1A, MPDU1, MPG, MPIG6B, MPP2, MPP3,
MPV17, MRC1, MRM2, MRPL4, MRPL49, MRPS7, MSANTD2, MSL2, MST1R, MTCH2, MTNR1B, MTTP, MUC1, MUC5AC, MUC5B, MYBPC3, MYDGF, MYL7, MYNN, MYO15A, MYRF, MYT1, NAALADL1, NAGLU, NCAN,
NCKAP5L, NCOA5, NCR3, NCR3LG1, NDUFA11, NDUFA13, NDUFA3, NDUFA7, NDUFAF6, NDUFS3, NECTIN2, NEDD4L, NELFE, NEU1, NEURL2, NFAT5, NFKBIL1, NIPSNAP3B, NKX6-3, NLRC5, NOA1, NOS3, NOSTRIN, NOTCH4, NPAS1,
NPBWR2, NPC1, NPLOC4, NPRL3, NR1H3, NR2C2AP, NRBP1, NRN1L, NRTN, NSMCE2, NSMCE4A, NT5C1A, NT5DC1, NTAN1, NTN5, NUCB2, NUDCD3, NUDT3, NUP85, NUTF2, NXPE3, NYAP1, NYAP2, OAS1, OAS2,
OAS3, OASL, OBP2B, OCA2, OPA3, OR10C1, OR10P1, OR11A1, OR12D2, OR12D3, OR14J1, OR2H1, OR5V1, ORC5, ORM1, ORM2, ORMDL2, OSCAR, OTULIN, OVCA2, PABPC4, PACSIN1, PACSIN3, PAM, PARVB,
PAX7, PBX2, PCCB, PCIF1, PCNX3, PCSK1, PCSK6, PDE2A, PDE4A, PDE6G, PDGFB, PDIA3, PDXDC1, PEPD, PEX26, PFKFB3, PGBD5, PGS1, PHETA1, PHGR1, PHLPP1, PHOSPHO1, PHTF1, PICK1, PIDD1,
PIGV, PILRA, PILRB, PIWIL3, PKD2L1, PLA2G12A, PLA2G6, PLEKHA1, PLEKHH2, PLG, PLTP, PNPLA2, PNPLA3, PNPLA5, PNPT1, POC5, POLD2, POLDIP2, POLG, POLK, POLR1C, POLR2A, POLR2B, POLR2E, POLR2F,
POLR2L, POLR3A, POLR3K, POU5F1, PPARG, PPIF, PPM1G, PPP1R35, PPP2R2C, PPP2R3A, PPP4C, PPP4R3B, PPT2, PPY, PRKCD, PRKN, PRPF31, PRPF6, PRR22, PRRC2A, PRRT1, PRRX2, PRTFDC1, PSKH1, PSMB10,
PSMB8, PSMC3, PSMC3IP, PSORS1C1, PSORS1C2, PTGES, PTK6, PTPMT1, PTPN14, PTPN22, PTPRD, PURG, QPCTL, R3HCC1, R3HCC1L, R3HDML, RAB11B, RAB1A, RAB3IL1, RAB6B, RAD51, RAD51B, RAE1, RAF1, RANBP10,
RANBP3, RAPSN, RASIP1, RASSF10, RAVER1, RBM17, RBM38, RBM5, RBM6, RDH5, RELA, RELB, RELN, REST, RETREG3, RFT1, RFXANK, RGS19, RHBDF1, RIOK3, RLBP1, RMC1, RMDN3, RNASEH2C, RNF146,
RNF5, ROBO3, ROBO4, RPAP1, RPGRIP1L, RPH3A, RPL18, RPL24, RPL3, RPL39L, RPL7A, RPLP2, RPS24, RPS28, RPS9, RPUSD2, RREB1, RRH, RRN3, RSBN1, RSPO3, RTEL1, RTF1, RTN4RL1, SAC3D1,
SACK1E, SAE1, SAMD3, SAMM50, SARM1, SARNP, SAT2, SAXO1, SBNO2, SCD, SCN11A, SCYL1, SEBOX, SEC16B, SEC22A, SEC61B, SELENOS, SEMA4D, SENP3, SERF2, SERINC3, SERINC4, SETDB1, SEZ6L2, SH2B3,
SH2D3A, SH3PXD2A, SHBG, SIK3, SIPA1, SKIDA1, SLC12A3, SLC12A4, SLC12A5, SLC16A8, SLC17A1, SLC17A2, SLC17A3, SLC18A1, SLC1A4, SLC22A7, SLC25A19, SLC25A22, SLC2A4RG, SLC30A3, SLC30A8, SLC35B1, SLC35G6, SLC39A12, SLC39A13,
SLC39A8, SLC44A4, SLC46A1, SLC4A1AP, SLC4A2, SLC50A1, SLC5A11, SLC67A1, SLC6A18, SLC6A19, SLC6A20, SLK, SMG6, SMIM29, SMYD2, SNRNP25, SNRNP48, SNRPA1, SNRPD2, SNRPD3, SNX10, SNX15, SNX17, SOCS3, SOST,
SOX10, SOX15, SOX18, SP5, SPACA4, SPATA25, SPC25, SPDEF, SPDYE3, SPEF2, SPHK2, SPI1, SPINK2, SPO11, SPPL2C, SPPL3, SPRY2, SRMS, SRPK2, SRPRB, SSR1, ST6GAL1, STAG1, STARD10, STKLD1,
STMN3, STN1, STX1A, SUGP1, SULT4A1, SUMO2, SUPT7L, SURF1, SURF2, SURF4, SURF6, SYN2, SYN3, SYVN1, TAC4, TACC2, TACR2, TAF2, TAF6, TALDO1, TAOK2, TAP2, TARM1, TAS1R2, TAX1BP1,
TBL2, TCEA2, TCF19, TCF7L2, TDRD15, TECTB, TERT, TEX15, TF, TFPT, TGFBR1, TGM4, TH, THADA, THAP11, THUMPD2, TICAM1, TIGAR, TIGD2, TIMP3, TIMP4, TIPE1, TJAP1, TKT, TLCD3B,
TLE1, TM6SF2, TM7SF2, TMBIM6, TMC4, TMEM160, TMEM178A, TMEM18, TMEM219, TMEM236, TMEM244, TMEM25, TMEM258, TMEM259, TMEM42, TMEM59L, TMEM97, TNF, TNFAIP1, TNFAIP2, TNFRSF10A, TNFRSF10D, TNFRSF6B, TNFSF12, TNFSF13,
TNFSF14, TNRC6A, TNXB, TOLLIP, TOMM40, TOR1A, TOR1B, TP53, TP53INP1, TRAIP, TRIB1, TRIM38, TRIM46, TRIM54, TRIP10, TRMT10A, TRPM3, TRPS1, TSBP1, TSC22D4, TSEN2, TSEN34, TSGA13, TSNAXIP1, TSPAN10,
TSPAN4, TSSK6, TTBK1, TTC21A, TTC28, TTC36, TTPAL, TTYH1, TUBB, TUBG1, TUBG2, TYK2, TYMS, TYRO3, UBE2E2, UBE4A, UCN, UPB1, USP1, USP20, VAV1, VMA12, VMAC, VPS37D, VPS51,
VSTM2A, VTN, WDR18, WDR48, WDR76, WFS1, WHR1, WHRN, WRN, XBP1, YJEFN3, YKT6, ZBTB11, ZBTB12, ZBTB4, ZBTB46, ZBTB7B, ZC3H4, ZCCHC10, ZCWPW1, ZDHHC3, ZFP1, ZFPL1, ZGLP1, ZGPAT,
ZKSCAN1, ZMIZ1, ZNF3, ZNF318, ZNF335, ZNF512, ZNF513, ZNF557, ZNF652, ZNF827, ZNHIT2, ZNRD2, ZNRF1, ZPR1, ZSCAN21
